regulation of RNA biosynthetic process
Sus scrofa, Gene Ontology annotations

Any process that modulates the frequency, rate or extent of RNA biosynthetic process.

Identifier: GO:2001141
Synonyms: regulation of RNA anabolism; regulation of RNA biosynthesis; regulation of RNA formation; regulation of RNA synthesis
Parent terms: is a regulation of macromolecule biosynthetic process; is a regulation of RNA metabolic process
Regulates: regulates RNA biosynthetic process
Child terms with annotated genes: regulation of DNA-templated transcription (2478); regulation of termination of DNA-templated transcription (6); regulation of single stranded viral RNA replication via double stranded DNA intermediate (6); negative regulation of RNA biosynthetic process (866); positive regulation of RNA biosynthetic process (1161)
Aspect: biological process
Further genes annotated only to more specific terms: 2482
Evidence codes: IEA electronic annotation; ISS sequence or structural similarity

Genes annotated directly (2):
- MED1 (mediator complex subunit 1): involved in, ISS; IEA
- MITF (melanocyte inducing transcription factor): involved in, IEA
